Compound: PD179862
Species: Homo sapiens
Database: Probes & Drugs

Targets (4):
- ADORA1 (adenosine A1 receptor): cellular pActivity 6.66
- ADORA2A (adenosine A2a receptor): cellular pActivity 7.02
- ADORA2B (adenosine A2b receptor): cellular pActivity 5.59
- ADORA3 (adenosine A3 receptor): cellular pActivity 6.98
